Relations of Homo sapiens GPRC5B in curated interaction databases, through Pathway Commons

GPRC5B interacts with ABCB6 (BioGRID) [PMID 33961781]; ACACB (BioGRID) [PMID 33961781]; ACVR1B (BioGRID) [PMID 33961781]; ACVR2A (BioGRID) [PMID 33961781]; ADGRE2 (BioGRID) [PMID 33961781]; ADGRE5 (IntAct/BioGRID) [PMID 28514442, 33961781]; ADRB2 (BioGRID) [PMID 24561123]; ATP13A3 (BioGRID) [PMID 33961781]; ATP5F1B (IntAct/BioGRID) [PMID 28514442]; AXL (BioGRID) [PMID 33961781]; B3GALT5 (BioGRID) [PMID 33961781]; BRI3BP (BioGRID) [PMID 33961781]; C11orf71 (IntAct/BioGRID) [PMID 21988832]; C11orf87 (BioGRID) [PMID 33961781]; C19orf38 (BioGRID) [PMID 33961781]; CD226 (BioGRID) [PMID 33961781]; CD63 (BioGRID) [PMID 33961781]; CD70 (IntAct/BioGRID) [PMID 28514442, 33961781]; CD9 (IntAct) [PMID 26686862]; CDC42BPA (BioGRID) [PMID 33961781]; CHRND (IntAct/BioGRID) [PMID 28514442, 33961781]; CMKLR1 (BioGRID) [PMID 33961781]; CMTM6 (BioGRID) [PMID 33961781]; CSGALNACT1 (IntAct/BioGRID) [PMID 26186194, 28514442]; CSGALNACT2 (BioGRID) [PMID 33961781].
GPRC5B interacts with CUX1 (BioGRID) [PMID 33961781]; DLG1 (IntAct/BioGRID) [PMID 28514442]; EPS8 (BioGRID) [PMID 33961781]; ERMP1 (BioGRID) [PMID 33961781]; FLOT1 (BioGRID) [PMID 33961781]; FUCA2 (IntAct/BioGRID) [PMID 28298427]; GJA8 (BioGRID) [PMID 33961781]; GOSR2 (BioGRID) [PMID 33961781]; GPAA1 (BioGRID) [PMID 33961781]; GPRC5C (BioGRID) [PMID 33961781]; H2AC11 (BioGRID) [PMID 33961781]; H2AC13 (BioGRID) [PMID 33961781]; H2AC15 (BioGRID) [PMID 33961781]; H2AC16 (BioGRID) [PMID 33961781]; H2AC17 (BioGRID) [PMID 33961781]; HS2ST1 (BioGRID) [PMID 33961781]; HSP90B1 (IntAct/BioGRID) [PMID 30021884]; HTR2C (IntAct/BioGRID) [PMID 28298427]; IPPK (IntAct/BioGRID) [PMID 28514442, 33961781]; IQGAP3 (BioGRID) [PMID 33961781]; ITGA6 (BioGRID) [PMID 33961781]; JAK1 (BioGRID) [PMID 33961781]; KIAA2013 (BioGRID) [PMID 33961781]; KIRREL1 (BioGRID) [PMID 33961781]; KLHL13 (BioGRID) [PMID 33961781].
GPRC5B interacts with KRAS (BioGRID) [PMID 30639242]; KRTCAP3 (BioGRID) [PMID 33961781]; LPAR1 (IntAct/BioGRID) [PMID 26186194, 28514442]; LRP10 (BioGRID) [PMID 33961781]; MIA2 (BioGRID) [PMID 33961781]; MIA3 (BioGRID) [PMID 33961781]; MLF1 (BioGRID) [PMID 33961781]; MMGT1 (BioGRID) [PMID 33961781]; MPP7 (IntAct/BioGRID) [PMID 28514442, 33961781]; MYRF (BioGRID) [PMID 33961781]; NAPA (BioGRID) [PMID 33961781]; ODR4 (BioGRID) [PMID 33961781]; OSMR (BioGRID) [PMID 33961781]; PIGS (BioGRID) [PMID 33961781]; PKP2 (BioGRID) [PMID 33961781]; PKP4 (BioGRID) [PMID 33961781]; PLEKHH3 (BioGRID) [PMID 33961781]; PREB (BioGRID) [PMID 33961781]; PTPRF (BioGRID) [PMID 33961781]; PTPRS (BioGRID) [PMID 33961781]; RHBDF2 (BioGRID) [PMID 33961781]; SCAMP2 (BioGRID) [PMID 33961781]; SCFD1 (BioGRID) [PMID 33961781]; SDCBP (IntAct/BioGRID) [PMID 28514442, 33961781]; SEC63 (IntAct/BioGRID) [PMID 28514442, 33961781].
GPRC5B interacts with SIGMAR1 (BioGRID) [PMID 33961781]; SLC39A6 (BioGRID) [PMID 33961781]; SPNS1 (BioGRID) [PMID 33961781]; STARD3 (BioGRID) [PMID 33961781]; STUM (BioGRID) [PMID 33961781]; STX10 (BioGRID) [PMID 33961781]; STX4 (IntAct/BioGRID) [PMID 28514442]; STX5 (BioGRID) [PMID 33961781]; STX6 (BioGRID) [PMID 33961781]; STXBP1 (IntAct/BioGRID) [PMID 28514442, 33961781]; STXBP3 (IntAct/BioGRID) [PMID 28514442]; THEM6 (BioGRID) [PMID 33961781]; TMED1 (BioGRID) [PMID 33961781]; TMEM120A (IntAct/BioGRID) [PMID 28298427]; TMEM171 (IntAct/BioGRID) [PMID 26186194, 28514442, 33961781]; TMEM201 (BioGRID) [PMID 33961781]; TNFRSF10A (BioGRID) [PMID 33961781]; TNFRSF10B (BioGRID) [PMID 33961781]; TNFRSF1A (IntAct/BioGRID) [PMID 28514442, 33961781]; TSG101 (IntAct/BioGRID) [PMID 35044719]; UFSP2 (BioGRID) [PMID 33961781]; VAMP3 (BioGRID) [PMID 33961781]; VAPA (BioGRID) [PMID 33961781]; VTI1A (BioGRID) [PMID 33961781]; YES1 (BioGRID) [PMID 33961781].
GPRC5B interacts with YIPF6 (BioGRID) [PMID 33961781].